GOBP_NEGATIVE_REGULATION_OF_PROTEIN_FOLDING
Mus musculus, MSigDB 2026.2.Mm, GO biological process

negative regulation of protein folding

Exact source: GO:1903333

Members (7):
- Pdcd5 (programmed cell death 5)
- Pdcl3 (phosducin-like 3)
- Bag5 (BCL2-associated athanogene 5)
- Snrnp70 (small nuclear ribonucleoprotein 70 (U1))
- Hdac4 (histone deacetylase 4)
- Mettl21a (methyltransferase 21A, HSPA lysine)
- Pdcl (phosducin-like)
